Organism: Homo sapiens
Source: CellMarker 2.0
Tissue: Bone marrow
Condition: normal

Marker genes (5):
- PTPRC (protein tyrosine phosphatase receptor type C): reported as CD45; experiment (PMID 35123072)
- CD19 (CD19 molecule): experiment (PMID 35123072)
- ITGAM (integrin subunit alpha M): experiment (PMID 35123072)
- HLA‐DR: experiment (PMID 35123072)
- CD34 (CD34 molecule): experiment (PMID 35123072)

Cell type: Negative mesenchymal stem cell, Bone marrow
Papers: Single-cell Transcriptomic Analysis Reveals the Cellular Heterogeneity of Mesenchymal Stem Cells. Genomics, proteomics & bioinformatics 2022 (PMID 35123072)
